Organism: Caenorhabditis elegans
Source: Alliance of Genome Resources curated wild-type expression

Genes expressed here (30):
- cwn-2 (Protein Wnt-2): (Nematoda Life Stage, in situ reporter) PMID:16930586
- egl-17 (uncharacterized protein): (Nematoda Life Stage, in situ reporter) PMID:12710960; (Nematoda Life Stage, in situ reporter) PMID:14752159
- alx-1 (Apoptosis-linked gene 2-interacting protein X 1): (Nematoda Life Stage, in situ reporter) PMID:16236769
- eor-2 (EOR-2): (Nematoda Life Stage, in situ reporter) PMID:12130541
- egl-18 (Putative transcription factor egl-18): (Nematoda Life Stage, in situ reporter) PMID:12399309; (Nematoda Life Stage, in situ reporter) PMID:14975731
- hst-2 (Heparan sulfate 2-O-sulfotransferase hst-2): (Nematoda Life Stage, in situ reporter) PMID:15671174
- cdf-1 (Cation diffusion facilitator family protein 1;Zinc transporter 1): (Nematoda Life Stage, in situ reporter) PMID:12015965
- egl-20 (Protein Wnt): (Nematoda Life Stage, in situ reporter) PMID:16930586
- smp-1 (Sema domain-containing protein;Semaphorin-1A): (Nematoda Life Stage, in situ reporter) PMID:15936335
- sur-2 (Mediator of RNA polymerase II transcription subunit 23): (Nematoda Life Stage, in situ reporter) PMID:7557379
- eps-8 (SAM domain-containing protein;SH3 domain-containing protein): (Nematoda Life Stage, immunohistochemistry) PMID:16688213; (Nematoda Life Stage, in situ reporter) PMID:16688213
- plx-1 (Sema domain-containing protein): (Nematoda Life Stage, in situ reporter) PMID:15936335; (Nematoda Life Stage, in situ reporter) PMID:11959816
- lin-17 (Frizzled-4): (Nematoda Life Stage, in situ reporter) PMID:8804313
- lag-2 (Protein lag-2): (Nematoda Life Stage, in situ reporter) PMID:14960273; (Nematoda Life Stage, in situ reporter) PMID:21596897
- eor-1 (C2H2-type domain-containing protein;Zinc finger protein): (Nematoda Life Stage, in situ reporter) PMID:12130541
- ZK795.3 (Brix domain-containing protein ZK795.3): (Nematoda Life Stage, in situ reporter) PMID:15877817
- apx-1 (Anterior pharynx in excess protein 1;Delta-like protein;EGF-like domain-containing protein): (Nematoda Life Stage, in situ reporter) PMID:14960273
- vang-1 (Vang-like protein): (Nematoda Life Stage, in situ reporter) PMID:18724937
- daf-12 (Nuclear hormone receptor HR3;Nuclear hormone receptor family member daf-12): (Nematoda Life Stage, in situ reporter) PMID:10859169
- ddb-1 (DNA damage-binding protein 1): (Nematoda Life Stage, in situ reporter) PMID:17145765
- syg-2 (Nephrin;Synaptogenesis protein syg-2): (Nematoda Life Stage, in situ reporter) PMID:15035988
- lin-36 (Protein lin-36): (Nematoda Life Stage, in situ reporter) PMID:10393123
- lin-25 (Protein lin-25): (Nematoda Life Stage, immunohistochemistry) PMID:9806929
- let-765 (Protein strawberry notch homolog): (Nematoda Life Stage, in situ reporter) PMID:20230814
- dsl-1 (Delta-like protein dsl-1): (Nematoda Life Stage, in situ reporter) PMID:14960273
- sel-2 (Putative neurobeachin homolog): (Nematoda Life Stage, in situ reporter) PMID:17215302
- cki-2 (Cyclin-dependent kinase inhibitor domain-containing protein): (Nematoda Life Stage, in situ reporter) PMID:19597327
- mom-2 (Protein mom-2): (Nematoda Life Stage, in situ reporter) PMID:16930586
- ect-2 (Protein ECT2): (Nematoda Life Stage, in situ reporter) PMID:16170304
- dre-1 (F-box domain-containing protein;F-box protein dre-1): (Nematoda Life Stage, in situ reporter) PMID:17336909

Structure: P6.paa
cell, anterior daughter of P6.pa
Identifier: WBbt:0006989
Parent terms: is a post-embryonic cell
